Adora2b
Mus musculus, miEAA, NPInter mature

microRNAs (13):
- mmu-miR-128-3p
- mmu-miR-196a-5p
- mmu-miR-196b-5p
- mmu-miR-27a-3p
- mmu-miR-27b-3p
- mmu-miR-302a-3p
- mmu-miR-30a-3p
- mmu-miR-30e-3p
- mmu-miR-323-3p
- mmu-miR-6539
- mmu-miR-673-3p
- mmu-miR-684
- mmu-miR-709
